# 2-Methoxy-estradiol-17beta 3-Glucuronide

Organism: Homo sapiens
Source: Enrichr library Metabolomics Workbench Metabolites 2022
Set type: enzymes and proteins linked to a metabolite
Resource: https://www.metabolomicsworkbench.org/

Genes (17):
UGT1A10, UGT1A3, UGT1A4, UGT1A5, UGT1A6, UGT1A7, UGT1A8, UGT1A9, UGT2A1, UGT2A2, UGT2B10, UGT2B11, UGT2B15, UGT2B17, UGT2B28, UGT2B4, UGT2B7
